DDX24
Homo sapiens, miEAA, miRTarBase mature

microRNAs (5):
- hsa-miR-505-5p
- hsa-miR-423-5p
- hsa-miR-769-5p
- hsa-miR-744-5p
- hsa-miR-34a-5p
